mmu-miR-696
Mus musculus, Enrichr library miRTarBase 2017

Set type: experimentally supported targets of a microRNA
Resource: http://mirtarbase.mbc.nctu.edu.tw/

Genes (15):
- Agtrap (angiotensin II, type I receptor-associated protein)
- Ascl4 (achaete-scute family bHLH transcription factor 4)
- Dcaf1 (DDB1 and CUL4 associated factor 1)
- Ncam1 (neural cell adhesion molecule 1)
- Pakap (paralemmin A kinase anchor protein)
- Ppargc1a (peroxisome proliferative activated receptor, gamma, coactivator 1 alpha)
- Pten (phosphatase and tensin homolog)
- Rhbdl2 (rhomboid like 2)
- Slc25a12 (solute carrier family 25 (mitochondrial carrier, Aralar), member 12)
- Syt11 (synaptotagmin XI)
- Tmod1 (tropomodulin 1)
- Tns4 (tensin 4)
- Trim71 (tripartite motif-containing 71)
- Ubxn8 (UBX domain protein 8)
- Zfand2a (zinc finger, AN1-type domain 2A)
